GO term: 3-beta-hydroxysteroid 3-dehydrogenase (NADP+) activity
Species: Saccharomyces cerevisiae S288C
Database: Gene Ontology annotations
Description: Catalysis of the reaction: a 3-betahydroxyl sterol + NADP+ = a 3-oxosterol sterol + NADPH + H+.
Identifier: GO:0000253
Synonyms: 3-keto sterol reductase activity; 3-keto-steroid reductase activity
Parent terms: is a steroid dehydrogenase activity, acting on the CH-OH group of donors, NAD or NADP as acceptor
Aspect: molecular function
Evidence codes: IBA biological aspect of ancestor; IEA electronic annotation; IMP mutant phenotype; NAS non-traceable author statement; RCA reviewed computational analysis

Genes annotated directly (1):
- ERG27 (3-keto-steroid reductase): enables, IMP PMID:10535978; IEA; IBA; RCA (part of ergosterol biosynthetic process; occurs in cytosol; has input 3-dehydro-4alpha-methylzymosterol; has input hydron; has input NADPH(4-)); 3 more

Complexes and other annotated entities (1):
- ERG25-ERG26-ERG27 ergosterol biosynthesis complex: enables, NAS PMID:12119386
